Bronchial Diseases
Homo sapiens, Harmonizome dataset CTD Gene-Disease Associations

Link: http://ctdbase.org/detail.go?type=disease&acc=MESH:D001982
Set type: disease
Association: gene-disease associations by manual literature curation
Measurement: association by literature curation

Genes (9):
- NOS2 (nitric oxide synthase 2)
- TACR2 (tachykinin receptor 2)
- TACR1 (tachykinin receptor 1)
- MPO (myeloperoxidase)
- EDN1 (endothelin 1)
- CXCL8 (C-X-C motif chemokine ligand 8)
- CAT (catalase)
- TAC1 (tachykinin precursor 1)
- POMC (proopiomelanocortin)
